Proliferating T cell, Breast, Triple-negative breast cancer
Homo sapiens, CellMarker 2.0

Papers: Stromal cell diversity associated with immune evasion in human triple-negative breast cancer. The EMBO journal 2020 (PMID 32790115)
Tissue: Breast
Condition: Triple-negative breast cancer

Marker genes (1):
- MKI67 (marker of proliferation Ki-67): experiment (PMID 32790115)
